Organism: Escherichia coli K-12 MG1655
Source: iModulonDB, dataset modulome
Method: independent component analysis of an RNA expression compendium
Expression variance explained: 0.18%

Member genes:
- insB-1 (b0021): IS1 protein InsB [Replication, recombination and repair]
- insA-1 (b0022): IS1 protein InsA [Replication, recombination and repair]
- insB-2 (b0264): IS1 protein InsB [Replication, recombination and repair]
- insA-2 (b0265): IS1 protein InsA [Replication, recombination and repair]
- insA-3 (b0275): IS1 protein InsA [Replication, recombination and repair]
- insB-5 (b1893): IS1 protein InsB [Replication, recombination and repair]
- insA-5 (b1894): IS1 protein InsA [Replication, recombination and repair]
- insA9 (b4709): IS1 repressor TnpA [Replication, recombination and repair]
- insB9 (b4710): IS1 transposase B [Replication, recombination and repair]

iModulon: IS1 iModulon
Function: IS1 transcripts
Category: Unknown
